Disease: Atelosteogenesis Type 3
Species: Rattus norvegicus
Database: Rat Genome Database disease ontology annotations
Identifier: DOID:9004436
Synonyms: AO3; AOIII; Atelosteogenesis Type III
Parent terms: is a atelosteogenesis; is a Congenital Limb Deformities; is a Dwarfism
Evidence codes: ISO sequence orthology

Genes annotated directly (1):
- Flnb (filamin B): ISO from OMIM; ISO from ClinVar PMID:16752402
